APC
Homo sapiens, miEAA, NPInter mature

microRNAs (86):
- hsa-miR-103a-2-5p
- hsa-miR-103b
- hsa-miR-107
- hsa-miR-1206
- hsa-miR-1229-3p
- hsa-miR-124-3p
- hsa-miR-1244
- hsa-miR-125a-3p
- hsa-miR-125b-1-3p
- hsa-miR-1272
- hsa-miR-1276
- hsa-miR-1279
- hsa-miR-1306-3p
- hsa-miR-142-3p
- hsa-miR-144-3p
- hsa-miR-153-3p
- hsa-miR-154-3p
- hsa-miR-15a-3p
- hsa-miR-15b-3p
- hsa-miR-16-1-3p
- hsa-miR-181d-5p
- hsa-miR-186-3p
- hsa-miR-195-3p
- hsa-miR-203a-3p
- hsa-miR-208a-3p
- hsa-miR-208b-3p
- hsa-miR-20b-3p
- hsa-miR-2115-3p
- hsa-miR-223-3p
- hsa-miR-2278
- hsa-miR-24-1-5p
- hsa-miR-24-2-5p
- hsa-miR-29a-3p
- hsa-miR-29b-2-5p
- hsa-miR-29c-3p
- hsa-miR-300
- hsa-miR-3065-3p
- hsa-miR-3074-3p
- hsa-miR-30a-3p
- hsa-miR-30d-3p
- hsa-miR-30e-3p
- hsa-miR-3120-3p
- hsa-miR-3137
- hsa-miR-3145-3p
- hsa-miR-3161
- hsa-miR-3163
- hsa-miR-3182
- hsa-miR-338-3p
- hsa-miR-371a-3p
- hsa-miR-374a-3p
- hsa-miR-374b-3p
- hsa-miR-380-3p
- hsa-miR-381-3p
- hsa-miR-424-3p
- hsa-miR-4255
- hsa-miR-4310
- hsa-miR-4328
- hsa-miR-4330
- hsa-miR-487a-3p
- hsa-miR-488-3p
- hsa-miR-495-3p
- hsa-miR-497-3p
- hsa-miR-499a-3p
- hsa-miR-503-5p
- hsa-miR-518d-3p
- hsa-miR-518e-3p
- hsa-miR-518f-3p
- hsa-miR-519a-3p
- hsa-miR-519b-3p
- hsa-miR-519c-3p
- hsa-miR-520c-3p
- hsa-miR-522-3p
- hsa-miR-523-3p
- hsa-miR-526a-5p
- hsa-miR-545-3p
- hsa-miR-548p
- hsa-miR-5590-3p
- hsa-miR-577
- hsa-miR-582-3p
- hsa-miR-641
- hsa-miR-646
- hsa-miR-654-3p
- hsa-miR-664a-3p
- hsa-miR-7-1-3p
- hsa-miR-7-2-3p
- hsa-miR-944
